# abnormal lung endothelial cell migration

Organism: Mus musculus
Source: Mouse Genome Informatics, Mammalian Phenotype annotations of single-gene genotypes

anomaly in the movement of endothelial cells or their precursors to the appropriate location in the pulmonary vasculature

Genes whose perturbation gives this phenotype (1):
- Robo4 (roundabout guidance receptor 4): Robo4<tm1Kzh>/Robo4<tm1Kzh> PMID:18345009

Further genes annotated to more specific terms (4):
- Aggf1 (angiogenic factor with G patch and FHA domains 1)
- Dcbld2 (discoidin, CUB and LCCL domain containing 2)
- Pecam1 (platelet/endothelial cell adhesion molecule 1)
- S1pr2 (sphingosine-1-phosphate receptor 2)

Identifier: MP:0011132
Synonyms: abnormal lung microvascular endothelial cell migration; abnormal pulmonary endothelial cell migration
Parent terms: is a abnormal cell migration; is a abnormal lung endothelial cell physiology
Child terms with annotated genes: increased lung endothelial cell migration (1); decreased lung endothelial cell migration (3)
